FOSL2 (FOS like 2, AP-1 transcription factor subunit) (part 2 of 4)
Homo sapiens, TFLink, small- and large-scale evidence

Targets, continued:
ESM1, LYSMD3, SPX, PNPLA2, LURAP1, NAA80, TCP11L1, ENDOU, NDRG4, CTSC, TOX3, MRTFB, POLG2, ELMO3, KCNB1, CALM1, HMGCR, REXO4, MAPRE1, PLPP5, NUDT17, UGT1A6, POFUT1, OBSL1, CSNK1G2,
FAM240C, SPMIP4, MYL6, SPACDR, FIBIN, BCAS3, SNAI1, NDUFB1, MEA1, KIF27, BCL6, RIMS1, TRIM25, SNRNP25, BLOC1S2, CARS2, SH3YL1, LIAS, POLRMT, TRAFD1, DELE1, TAP2, SRXN1, UTP11, ELMOD2,
SNX17, TMEM234, PAICS, NKRF, VASN, ZNF629, RXYLT1, ZNF143, STX6, CLNK, IGF2BP1, VPS13B, MRPL39, KATNBL1, CDIP1, CCDC93, APOE, ADAMTS18, GPR62, BARD1, PGAM5, SOX15, MYL10, IDH2, GPATCH1,
EIF4A2, LMNTD2, SNX19, NATD1, SLC25A45, UBE2F, PSTK, PPP2R2A, TSPAN33, ZNF552, TSPYL4, LETM1, OGN, ITPR2, PGM3, RCL1, MLXIP, KIF18B, GPR35, SEC62, BEND7, ZBTB5, VPS11, BANK1, ZNF180,
CYP1A1, EMC2, MSANTD4, CRTC2, PPARG, GCHFR, ADHFE1, TECTA, CASP6, FGF18, WDTC1, FUBP1, PIGH, GANC, CFAP96, PRXL2C, BCO1, BPNT1, PAXIP1, AADAT, F10, TCN2, GINS1, RASSF1, SSR1,
KRTAP4-2, COX6B1, MTF2, CYTH3, CPPED1, HINT2, SNRNP48, GOLGA2, DNAJC2, HAAO, LDLRAP1, PMEPA1, DNAH9, ORAI2, CREBRF, NR1D2, ZNF782, PPA2, PPHLN1, CANT1, SCAF1, RASA2, CFDP1, FOXRED1, MRPS23,
ATP5MGL, SLC67A1, PRKAR2A, FAM161A, MFHAS1, RAPGEF5, SLC44A4, CFL1, AFF1, GABRR1, CCDC107, CYB561D2, TMUB1, AGPAT2, NEU3, FLYWCH1, NAPEPLD, VPS28, BCL2L12, SPINK13, MYEF2, ZNF277, ABCA4, RRP9, DMWD,
TTC7A, MEFV, SCG2, TTC34, MEGF9, RAP2C, GAS2L3, LRIG1, PPP1R3C, COP1, ADORA1, FKBP4, ADCY10, DEXI, GGT5, SBK2, PPP1CB, PFDN4, FAM3C, SCIN, TOR1A, CCDC192, IKZF4, HK3, SESN3,
NEDD1, RPL38, PTPN11, SLC12A7, MGST2, RHOJ, LRRC57, SYT7, HDAC5, CEP350, PRND, IGF1R, MCRIP1, LHX3, AHCTF1, SRM, TTC7B, RDX, HM13, TRBV13, ID2, PCBP1, SMIM12, C8orf74, ERLN,
BMP1, CAVIN1, EMP1, MYBBP1A, RGS2, RPL18, STK32C, POLR2I, IP6K2, RNFT1, SHC1, RNF114, SPRR2A, UBALD2, CHSY1, FHL1, C2orf69, TANC1, ENTPD4, RBL1, PDZD7, UNC50, DPH5, CDH2, CSK,
OSGEP, COMMD1, TRUB1, ZFPM1, RTN3, ELOC, GMFG, FAABTP, NR2E3, RSF1, RTN4RL2, NOTCH1, PLS1, DDX41, HRH1, SLC25A6, PPP2R5E, PDLIM2, TMTC2, FASN, RPL17-C18orf32, VTCN1, AKAP6, CEP44, PEG10,
VPS26C, RBM48, IL36A, WASF2, ACSS3, ZNF251, SACK1H, PCBP4, NDUFB4, SLC2A12, GOT1, PLCD1, PRAG1, TLR1, AGTPBP1, FBXO11, ATP6V0D2, RAMP1, RTN4IP1, PIK3CA, SLC29A3, STAT2, TRAPPC1, OGT, THNSL1,
FBXO33, MVK, GOSR2, NRF1, SLTM, MRPL22, TMEM91, ZBTB37, DHX36, TLK2, UPP1, ZNF276, SAMD10, GRIN2C, GPATCH3, GTSE1, OTUD1, G6PC3, PRSS36, NRARP, DEFB135, LMO4, ABLIM1, NAPA, CEP20,
ICAM4, PSMD4, NBPF1, CCDC181, DDX47, RNF182, ZNF487, SEL1L3, TXNDC9, RNF166, MDFI, SNRPD3, BTBD8, DNAJC10, STAG3, CAMK1, PNKP, ZFX, FANCM, EIF2B2, AFG2B, ZBTB7A, TMEM267, TZMP1, MOB3A,
FOXL2, EMC1, EEF2K, GTF3C3, MTG2, TMEM233, RHOT2, ITGA2, SLC25A34, RPF1, TLE5, SIRT3, DISC1, ZBED4, IL13, SLC35A3, SELENOF, INO80C, BAG4, NCOA3, MIGA1, DDX1, ITGAV, DMAC2, NOP10,
IST1, UBE2R2, MTMR11, SLC25A40, MLXIPL, RNASE7, TRBV5-4, CLTA, PARN, MAPK11, ZNF550, PCMT1, TUBD1, AP1G1, CSF3, NUAK2, BCL2L11, RCN2, TBL3, MOB1B, ZNF668, TCHP, BHLHA15, FBXL20, EWSR1,
GPI, EOLA1, DTWD2, ARPC2, TMEM117, CERT1, RACGAP1, FBXL18, SAXO2, UPK3BL1, CRLF2, TNFRSF12A, ATAD1, CIDEB, SEL1L2, OSR2, DCUN1D4, FAM117B, CXCL8, CYBRD1, ABHD14A-ACY1, NRBF2, ABCF1, LSM14B, LCMT1,
GIGYF1, DEDD, PTEN, RUNX1, SOX2, ZNF28, EHHADH, CD300LD, NPB, EDEM1, KLHL7, TRIM65, E2F4, PLEKHG4B, CORO2B, CBL, DIAPH1, PNRC1, SPP1, ADH7, CCDC191, TMEM250, RWDD3, EGLN3, ARPIN-AP3S2,
CMC1, CTTNBP2NL, MPLKIP, GAREM1, ALG13, SRSF9, SPRED3, MIDEAS, SLC31A1, DEPTOR, TGFB3, BAG3, GSAP, ZNF37A, EZR, NOB1, ATP6V1G2-DDX39B, AHDC1, PLEKHJ1, GPX1, STXBP4, COBLL1, VAPB, PRR9, TRIP11,
GMPS, ERN1, KCTD18, TMEM52, ZNF236, C2CD3, GXYLT2, TRBV12-4, HLA-DMA, SLC50A1, NADK, ATP6AP1, THAP4, UST, TMEM41B, COMMD8, OGFOD2, TRMT61B, CDKN2AIP, CYGB, RALGAPA2, METTL23, SNCAIP, VILL, XAB2,
SOX18, CEACAM7, AKNA, FETUB, RAB30, NLGN2, SMYD3, MINDY4, BMERB1, SLC25A51, ZNF233, SLC22A7, CLCF1, ATE1, PTCD3, SMCO2, EDC3, WDR11, HOXA1, PPP5C, RTL10, NR4A1, PRDX2, CTXN1, RNF5,
H4C1, CSRNP2, TOR4A, HEPN1, REPS1, CLMB, TRAPPC8, TOP2A, DNAJC7, MIIP, CSGALNACT2, TFF3, ABR, C19orf81, XYLT2, KIZ, CCL24, THAP7, RCOR1, UBP1, ALYREF, H1-10, MS4A14, SEMA3G, PAIP2,
SCYGR2, ACTR3C, FAM171A2, EMC4, SLX4IP, TMEM79, ARL6IP1, TARS2, BATF, KREMEN2, GADD45B, PI3, KIF12, DTNB, POLDIP3, FBXO7, CCDC177, MPHOSPH9, MAP1LC3B, SAT2, BAIAP2L1, EGFLAM, NBEAL2, TNIK, TMEM97,
ZNF335, TXN, NCBP3, ZFYVE26, ROMO1, MCOLN1, UBAP2L, RPS6KA1, BBIP1, MLEC, RPL27, TAF1C, IL17RC, SORL1, PTAR1, IGSF9B, SLC39A13, RNF130, EIF3F, AREG, CLN6, H2AC20, WEE1, MUTYH, HPS5,
RTN4, TOX4, SLC39A4, SDK2, TLR6, RAB22A, ZFAND4, TMEM106A, CFAP61, ANXA2, SPOCD1, SIAH2, TTC14, SRSF6, DLEU1, ALDH7A1, NANOS2, SAMD11, ZNF813, DUSP23, RPS21, TEX15, ASXL2, COL1A2, FCGRT,
CEBPA, BBS7, AGFG1, LOC402624, CDC42EP3, STK39, ST20, TRIM38, ZEB1, POC1B-GALNT4, SERBP1, ARL16, IER3IP1, ZNF250, PROKR1, HIC1, LY75, CYB5D2, ASXL1, SH3GL1, ITK, TAMM41, TNNC2, SPTBN4, TCERG1,
EXO1, LAMC2, ELAVL3, CHCHD4, HNRNPH3, KDM3A, YAF2, SCFD1, RAD51AP1, HOMEZ, PSMD14, SIT1, YWHAH, TMEM105, MTIF3, ZC3H11D, FARP1, SNRPD2, ACSF2, ZNF823, TULP4, GPX3, CLSPN, KLHL11, BRF1,
CAPS, ORC1, GRAP2, ATG5, PHLDA3, CZIB, HIGD1A, PGAM1, LPXN, RWDD1, ATXN7L1, MARVELD2, LONRF1, SLC61A1, MYL11, MTA1, SLC6A2, GIPC2, PLXNA4, RARB, CIMAP2, PACS2, ENAH, TSR2, HSBP1,
CKMT2, ZFP37, MTHFR, ZMYM4, SH3PXD2A, SRPK3, PRADC1, MTSS2, ABCC3, MORN5, KLHL24, ADAT2, OTUD6B, PCSK4, TOR2A, LTAP1, TXLNB, PTPN12, GSS, EDC4, KIAA1755, ARHGAP10, CYP4B1, ZFP91, LMBRD1,
M1AP, C17orf107, PDCD1LG2, PPP3CA, NARS2, DENND4A, POLR2C, KLHL5, ACADSB, ERBB2, FAAH, C6orf47, DERA, BRI3BP, P4HA3, NCLN, NAE1, ROBO3, PLBD1, EPB41L2, UGT2B7, NFE2L3, TAF10, IGFL4, SSTR5,
MSX2, FDX2, CLIC3, H2AC12, ABTB1, RNF122, REPIN1, FBXO3, R3HDM2, TTYH2, UQCC1, CHN1, AEN, SOD3, MPHOSPH10, CLOCK, RNF149, IGDCC3, ARSJ, ASB9, TRNP1, CEACAM20, LSS, DHX9, PLEKHG5,
SCNN1D, PPP6R3, DIS3L2, PRMT8, OLFML2B, TECPR2, SLFN12L, PBRM1, GBF1, EEF1E1, DZIP3, CCDC80, CCN2, CMTM7, ESPN, IL12A, N4BP2L1, H1-0, CGN, SMPD3, TRIL, RBM45, ATXN2L, GSN, ARMCX4,
PPP4R3B, DEAF1, GPHRA, SCUBE1, PHF14, RAB8A, SMARCA4, CAV1, C9orf43, ZNF302, DSTYK, TPST1, MRFAP1L1, LUC7L2, DNLZ, KCNAB1, CNN1, DDX19B, KCNMB2, NIBAN1, C1QTNF9, SOD2, ITGB1BP1, SF3A1, MED19,
POGLUT1, COQ7, ZEB2, SLC35F6, AP2B1, RNF38, FLNC, EXOC6, TRIM69, PRDM4, MSL2, MPND, ZBTB18, C12orf60, IRAK1, NAPSA, PYGM, GTPBP6, UGT2A3, TMPRSS11F, ZNF654, JPT1, GEMIN5, MIA3, FRRS1L,
SFTA3, VDAC3, PPP6R2, BRSK1, ASNS, CENATAC, PAPOLA, DAGLB, CFAP298, SELENOI, FAM199X, RBM14, DDB2, CXorf38, ADRA1B, LINC03040, ZNF841, SQLE, DDX6, SPPL2A, KCTD5, PHACTR1, BRWD1, CDCA5, C1orf122,
GFY, TUSC2, TATDN3, GLOD4, EEF1E1-BLOC1S5, SUMO2, CCT7, TET3, SLC24A1, ZNF248, IQCK, USP41P, RIMOC1, PDE4A, CDKN1A, BLOC1S3, SCAPER, SLC18B1, TNS2, SUSD4, MRPL36, MCCC2, QKI, RNF144B, ETFA,
AMHR2, TIMM10, LCN2, IL17RB, PANK3, SIRT6, MYO7A, MAK16, SUCLA2, FRMD4B, MAPK10, CCDC90B, S100P, LSMEM2, SULT1C4, LHFPL2, PRPF6, SBF2, BCL7C, CDK9, POLR1F, TYK2, MARCHF7, TYW3, PREX1,
TPST2, FILIP1, AP3M1, SNRNP35, SNX13, C2CD5, ZNF784, SERTAD2, TMEM186, NANS, NAA35, SPAG8, ZNF221, RND3, CD320, THAP10, FKBP1A, DAO, SLC35D2, HNMT, MRPS17, NMI, KLHL12, SMIM20, SLC26A9,
EIF3A, CNOT7, FAAP20, TM4SF1, CYBA, PAWR, TCTN3, FKBP15, HDAC10, CDK19, TMEM161A, TCTN2, COQ3, NEK6, CHGB, B2M, TOGARAM1, ARMC5, CPEB2, MYH15, LRRC53, CTNND2, TMEM244, ZNF121, RFT1,
DCTN3, CHD6, ARF6, GIT1, CES4A, PDPK1, ZNF181, CYP27C1, CERK, ATP8B1, CACFD1, TM4SF4, PEX26, VPS36, MAML2, PPFIA3, LRWD1, WNT2B, CLMP, SMIM26, RPS13, GPKOW, AP1M1, ADD3, FNTA,
USP27X, CEP85, ZC3HAV1, SUSD2, TMEM59L, MTERF3, YARS1, ITGB4, CRK, TRIM56, PFN4, UBR4, BZW1, STPG1, COPA, ARFIP1, ALKBH8, ZCRB1, FAM216A, MTX2, CCT5, RPS7, CARD8, ZNRD2, TFB2M,
RELB, TOR1AIP1, RAB11FIP3, RASL12, DNAJC18, PLEKHG6, EFNA3, TRPM6, ATXN7, RELA, GPSM2, ZNF514, CUTC, CHAT, TSEN54, PSTPIP2, HIGD2B, LGALS1, FNDC3B, ZBED6, SLC25A19, FLT1, KAT14, DPYSL2, MDC1,
PLCG1, GPBAR1, BTBD7, FAM135A, UBA5, GALT, ACOX2, SASS6, LGALSL, SLC4A4, MAPK8IP1, COMMD3-BMI1, ZBTB22, BRK1, PXDN, HIVEP3, ECD, VAC14, BLM, FSIP2, PPP1R7, TSEN34, UGT1A5, BCL9, MCF2L,
CCDC163, SPATA12, CIB4, SCP2, NMRK1, ORC2, ARK2N, EHMT1, SOS1, PLD1, RAB5C, IGLV3-22, BBOF1, ANTXR1, ING3, TRAJ6, RPUSD1, GAA, NDUFV1, SPTBN1, LRRIQ3, BCKDHA, ERRFI1, PLA2G2E, NOXO1,
APBB2, CSMD2, RNF20, ACOT7, SARDH, PTPRK, NCOA5, CYP4V2, ZMYND15, ANK1, NPTXR, COASY, GSTA4, SRD5A1, HAS3, ERBIN, PLXDC1, CXCL5, LRRC23, GABPB2, HHAT, NUMA1, PASK, TNPO1, ANKRD33,
SLC38A8, LCORL, PTGR2, ELAC2, TSKU, SPRING, BST2, CENPS, MTERF4, SLFN12, ALG14, CHCT1, ATP6V0A2, YAE1, NFKBIL1, WDR24, PKLR, ZNF569, LIMCH1, MRPL58, AAMP, PUM2, NPM3, GARIN2, C12orf43,
RIOK2, ABL1, WNT1, YEATS4, ZBTB49, TSPO2, ARHGDIG, USP16, JAK3, ALDH16A1, PURB, WDR36, KLHL17, LTBP4, QSOX2, RABIF, MARS1, SPAST, UTP25, SULT1B1, NFATC4, TMEM14B, APOL3, FLII, CCDC92,
SOCS4, AP1S1, VIL1, FUCA2, SFXN4, CDS2, AGXT, POGZ, CEBPD, HIF1A, SLC26A8, ASB1, PSMD12, C4orf46, FBXL19, CCNG1, VASP, YIPF3, CAVIN3, RTRAF, SYNGR4, EIF4EBP1, SLC39A3, HDAC3, LRRC8B,
MAPK13, ZNF709, MDH2, MED11, EXOSC4, USO1, KCTD9, ZNF888, CFAP300, ZNF416, PLA2G15, KIAA0319, PLA2G6, ZNF461, CCDC97, SAYSD1, ATF3, UBE2H, ANGPT1, DYNC1LI2, ACTL6A, GLRX5, NDUFC1, APPL1, BUD23,
ING4, CCDC86, ARNT, PRRX1, ZDHHC2, MAP3K4, MAGI3, KIAA1217, NFIC, CA5A, LRRC3C, PSMB3, PIGS, ZNF837, FSIP1, VWA3A, NINJ2, EMC7, SHBG, RNF227, SOCS7, TRIB3, CERS5, CLYBL, RHPN2,
LITAFD, SLC17A8, MOB1A, AK2, ARMCX3, TLNRD1, PPP2R5B, MCRIP2, PARP1, EMC10, MCFD2, TUBGCP5, C1GALT1C1, TCFL5, ATP1A1, KRCC1, TBC1D22A, CSRNP1, PEPD, AGAP1, POLD4, GSPT1, ST3GAL1, SECTM1, NIT2,
MLF1, CD248, CCR7, ATP6V1B1, CYB5R4, TUBB, F2R, DDX56, ADCY9, PEDS1-UBE2V1, PGAP4, ZBTB47, ROGDI, TAF12, BNC2, SP140L, CTSD, NAT14, NMB, TMEM254, GAP43, DCLK1, SRFBP1, ZBTB11, MAST2,
KIFC2, PCSK5, TMEM184C, RPE, LTBP1, GALR2, HTRA2, BIRC7, UBTF, FASTKD5, RAB4A, MED24, FXYD2, MICB, TGM5, C10orf67, CASC3, CCND1, RPTOR, AP1M2, CCDC78, TRIM24, PAK4, KPNA2, COG1,
SENP3-EIF4A1, CLTCL1, TMEM144, PCDH1, PXDC1, KYAT3, RINT1, HNRNPK, ZNF672, DPY19L3, PSMC3IP, FOXN3, NUS1, SLCO1B7, GALNT15, CMIP, PCNT, CAMTA1, TRIM44, GNB1, STARD8, PTPRJ, OR6C70, SLC67A1-AS, MRPS35,
PIP4P1, FZD2, HSD17B14, TTLL1, PANK1, KTN1, ARAP2, TMEM18, ZNF33A, CACNB3, PAMR1, CDC23, AIMP2, SIX1, TNFRSF6B, RND1, AHSG, MT2A, BNIP3, UNK, NRL, ZIC1, B9D2, ZKSCAN4, FABP4,
ZNF639, MLKL, LRRC46, UBE3D, ZNF792, PRMT2IP, CCSAP, FUT6, PHF3, HES1, VPS18, ADCY7, IL1RN, DUSP14, SMIM5, ECHDC2, ARMH1, TENM2, MARS2, GPHN, ZKSCAN3, CALCR, DHRS4, HIVEP2, CRELD1,
MLH1, IFT70B, NSRP1, GUK1, MSANTD1, SH2D6, ZSWIM7, FBXO31, NAT8, CCM2, ZNF546, FAM107B, RBL2, ADI1, C2orf72, IPO11, CEMIP, SRF, IL15, SEMA3D, TGFBI, TMEM86A, PPEF1, RAET1L, SOAT1,
CHRNA2, TDRD7, COA6, EIF4H, EVA1C, EPB41L5, SNAP25, EDRF1, MAT1A, ZNF292, CYP2D6, EXOC3L4, TECPR1, ZNF462, BRD4, POGLUT2, CBR4, ARL8B, SPOCK2, TMEM242, AFF4, ZNF207, EXD3, ARHGAP45, ABCC1,
MCAM, STH, DNAJC24, SNU13, UBL5, TRIM31, ERC2, PPM1G, SCAND3, TRAK2, PMCH, MRGBP, AKAP12, CYCS, NOL6, TBCCD1, XPO7, HSF4, RRS1, KY, PRL, SNRK, PCNX1, SERPINE2, PRKAG2,
PIGL, TMEM69, LDB1, ITGB1BP2, CREBBP, ZNF428, FBXO5, BLOC1S4, WAS, OPN5, DAXX, VTN, PDGFRB, KDM1B, WDR53, CRAMP1, ZNF343, STMN3, CLPP, ZBED5, L3MBTL1, NFKBIE, UBFD1, DAB2, PHF19,
NFYB, TDP1, TCEA2, MMP15, SPATC1L, BCAS2, PSMB11, APOD, ZNF284, SAFB, TBC1D17, LRRC15, PLEKHO1, RPRD1B, CMC4, DUSP4, ALDH18A1, MAP3K5, MPDU1, ACAD11, KRTAP4-6, NYNRIN, CYTH2, PERP, ARSB,
MCM10, UTP20, SLC12A6, AAAS, CBY1, RALB, ZNFX1, HEG1, HAUS5, ZNF2, ITPRIP, SPSB2, ZBED8, GZF1, MACROD1, MYCBP2, FSCN1, CNP, IRS2, ETF1, ZNF324, TTC1, RCAN2, TMEM100, KCNMB3,
C21orf91, FAM149B1, CSAD, CD53, NALCN, DSE, RRM2, PTCH1, TFCP2, CFAP53, RIBC1, SURF2, ELAPOR1, MYO1B, TMEM164, NSMCE1, ESD, PIGO, TIMM8A, ZNF547, IDUA, TRIM13, PCDH9, CYB5D1, SNRNP40,
HMCES, ZWINT, KCNK2, PRPF40A, PREP, GNL2, PCCB, MTA2, UBE2W, ENGASE, PNPO, FYB2, ENTPD8, SLC16A1, MYO19, CAND1, GSDME, FABP3, PLCB4, EML2, HERC1, FGF11, SYNE2, CCDC117, PRRC2C,
IQSEC1, USP28, HSD17B7, FADS2, SLC60A2, GTPBP10, ZHX2, ZNF79, PHF20L1, RAB3D, SGO2, MIEN1, SSU72, ACAP3, PPFIBP1, PJVK, CIMIP1, ADAMTSL3, RAB5IF, ARSG, QSOX1, MEIS2, ZNF566, LPGAT1, SNTB2,
RHOF, RPS19, YTHDC2, MRPL16, CCDC17, AP5M1, NAB2, NXN, STIM1, LY96, KLHL25, SLC39A7, CDC25C, FUS, BDP1, FAM174C, MDK, MKRN3, RFC1, FGF8, RPL35A, POU6F2, PWWP2A, ZNF786, SLC25A23,
THBS3, DHX30, ATIC, PWWP3A, TMCO2, ADGRB2, UBXN4, SYPL1, C3orf52, LFNG, FBXW8, ZDHHC9, NEMF, RSPH10B, TMED9, PKIB, SLC2A2, FRY, POC1B, MSANTD2, DNPEP, TXNIP, ZNF653, FBRS, BSCL2,
ZFR2, VWCE, CACNA1D, SLF2, GRK6, IRF2BPL, AP2S1, GCAT, SLC25A15, ADAMTS17, TRIOBP, CACNA1A, GPC3, ALDOA, FAM167A, WDR33, IER5L, SH3BGRL, M6PR, CNBD2, HNF4A, NOTCH2NLA, EFCAB5, CAPG, ADGRA3,
IRGQ, LMBR1, PACRG, PI4K2B, ROR2, UQCC2, U2AF2, MYD88, PLCB3, FBXL22, PDGFB, ZFAND1, SPIRE1, BAP1, ITPKA, ACTR5, CHD1, CELSR3, ZC3H7A, MAGOH, PLCB1, HGSNAT, EIF4G2, CASP3, AGA,
CBX7, F5, PPP2R5A, EFNB2, LAMTOR3, SRA1, SRSF4, ENO1, PPP1R35, RCBTB1, CNOT9, AP2A1, IFFO1, ERCC4, GPC1, FAM229B, TSNAX, BSG, PLAC8, CHAC2, MGAT5, SCCPDH, S100A1, EPS8, OGFR,
RRP12, SDCBP, ADIPOR1, NOP53, FBXL15, CCL26, ARAP1, SCNM1, CCNA2, CDK15, NME7, FAM114A1, NDEL1, SKP1, CYP2E1, ARPC4, CPED1, FMO5, CCDC28B, KIF23, SAP30, FGF14, BDKRB1, BOD1L1, CIAPIN1,
NEK9, SEZ6, SERPINI1, FMNL1, SLC25A38, PMS2, ANKRD37, NDUFA2, ADK, TRIM11, TCF4, LYPD5, ARL15, NCOA4, PSMA2, CCSER2, HIGD2A, MSLNL, TGM2, CHURC1-FNTB, CXCR6, LRRC20, PAPPA, GABARAPL1, TUBG2,
SNX9, NHP2, BEST3, CDK3, UBQLN4, TMCC3, MYORG, STOML1, RPL37, ZNF517, OAT, PCLAF, KANSL1L, SCTR, TMEM150B, EMC8, ERVFRD-1, ABHD15, DCXR, RAG1, ZNRF3, CD72, BCL7B, SLC25A22, PLAC9,
GLYR1, B4GALT3, BAG1, NAV2, RNF212B, CHUK, CFAP251, WDR25, TESC, HS6ST2, SCN5A, ZSCAN25, H2AZ1, VPS33A, POM121L2, APH1A, KLF11, RYR3, RNH1, TBL1XR1, FBXO38, CELF1, BTG3, ST3GAL2, NEDD8,
PIGV, DDX18, ECM2, TMC4, FMC1, SLURP2, CPNE2, ZNF584, NAA15, SYNPO, NAGK, NEK10, RPL36, ATP5MG, SERPINB2, RNF43, SEPTIN7, SCARA5, DYNC2I2, IFT57, ARHGEF25, MFAP3, MARK3, ISG20L2, APIP,
HSD17B12, GNRH2, AP4S1, CCT6A, PPP1R14A, HOXB5, AMZ2, CYB5A, NAALADL2, QPCTL, TROAP, ATAD2B, EMX1, BICD1, LIM2, TRMT44, KBTBD7, RCOR3, IER2, TNNT1, FAM180A, PPIH, ARHGEF12, DYNC2I1, TEAD2,
SPEN, ZBTB33, SH2D3A, GDI2, C5orf15, BCL2L2, ILF2, ITGA2B, PRKAG3, LGMN, ALG5, MAPDA, RND2, FZD9, MLF2, HACL1, SLCO4A1, PRPF4, LRRC47, SMYD5, DACT3, OPN1SW, WWC1, POLH, YPEL5,
MATR3, MDN1, C11orf52, BTBD6, PLEK2, SLC39A1, CPT1A, CBFA2T2, PTPN9, ESRRB, SRP14, LMNA, ANKRD1, INTS15, BTRC, RERE, ST8SIA5, LRSAM1, BCAN, GOLGA7B, MRGPRX4, ZNF821, VAV3, RPS6KA5, APBA2,
GPRC5A, DYNLT2, PHKA2, ELP1, NLE1, UBTD1, RNF17, DENND6A, UQCRB, ASB5, AMT, HDAC4, RER1, KCMF1, ATF2, TTLL13, RBM5, ETV1, GATA2, DDX49, FGF2, PIK3R4, GAS7, EFCAB7, HACL2,
OSMR, HEXB, SLC35F5, VEGFA, GPR85, CARS1, TDP2, CHP1, ZNF638, TSPAN4, STRBP, CFB, ZNF526, NPIPB2, PRDX6, SRSF8, HSPD1, ZC3H12D, BCAS1, ENTPD2, HSPA1A, CA11, AUP1, CACNA1S, DNAH10,
HOXA5, IL5, GAPDHS, IL7R, CABLES1, PSMB10, BBOX1, CNIH3, RLIM, NDUFAF4, XIRP1, KPTN, MEST, ABCA1, SLC25A16, CACNA1C, TTC13, ZNF512, PRKCI, PDP1, UNC93A, LIN7C, CHCHD2, TM4SF5, MELTF,
TMEM177, ALKBH6, NR2F6, INTS10, RFC3, BPIFB2, PRRC2A, NUBP1, KCNAB3, PSD2, FLVCR1, NUCLEOLIN, ZNF615, RPS20, KCTD7, PPFIA1, DNMBP, PABPC1L, SUCLG2, EPS8L2, TRIM66, TMEM258, LTN1, PTS, H2BC17,
NEIL3, CA5B, DCBLD2, SLC5A2, H2AC4, JAG1, STC2, HEATR4, DHFR2, IKBKE, SPTLC2, RASSF10, TDRD3, PTPRCAP, TRBV18, FHIP1B, LIMD1, ZNF211, C16orf95, CLCN4, PTMA, CREBL2, RNF213, ITM2B, PSAPL1,
SFN, P2RX6, PADI1, AFAP1, SLC4A11, TGFBR1, ADIG, FCSK, SNAP23, PBX1, KHDC4, INTS2, ACP2, INPP5A, TAGLN, MED4, UBXN1, GNL3, ESAM, NT5DC2, GCNT1, ADGRL4, EVI5L, GNAI3, WNT7B,
ATP6AP2, RPS27L, NEURL3, FKBPL, PPP2R1A, BLTP3B, POLDIP2, COMMD2, PPP1CC, GPN1, NFE2L2, RBMS2, MRPS18C, CARNMT1, LAMA5, VAMP2, NCOA7, H1-3, AGPAT1, EIF2B4, TTC36, EDN3, HELB, RGS10, MROH8,
PPP4R3A, WDR83, DIAPH3, ANTKMT, LRP6, STRN4, MBD4, GTF2A1, NIPA1, GTF2H3, TNFAIP3, ZNF425, FANCB, ANKFY1, FBH1, POP5, UBE3A, CP, C7orf25, SLC16A5, MZB1, RNF123, MYBL1, ASAP1, H3-3A,
PSMD3, RXFP4, ARHGEF10L, CCDC184, PSMD1, ANKS1A, UCK1, DOLK, TEX9, ATG10, ATF6, COA7, PISD, LGR5, DNAAF11, PALM3, ZNF280C, INPP5J, IGSF9, ZNF791, GJB2, ING2, MAP3K6, OSBPL6, MTRF1L,
FLRT2, DCAF17, TSLP, MEX3D, GBX2, NDUFS7, IQCH, NLK, RAVER1, E2F6, KLHDC3, LAP3, EIF4E, CPM, ATAT1, IFT122, DLG4, SH3RF2, DIP2C, MGST3, HPS6, RAP1GDS1, SCYGR10, CTNNB1, TPMT,
MIF, AMER1, MAP4, OR6A2, GCDH, GCC2, BICRAL, ZFP36, SRSF10, PRCP, TGFB1, MRPS14, TPH2, PEDS1, NDUFA13, SAMD12, PRR13, SMAGP, TMEM102, S100PBP, NADSYN1, ZNF432, RBM18, ARPC3, SCAF8,
MLYCD, PCDHGC5, GAB1, FNTB, EDEM3, PROSER1, CIMAP1D, OR14A2, CUL2, BACE2, SLC9A6, METAP1, LIMK2, HSPA5, ZNF189, AMPD3, CST6, HAUS2, GPR149, ZMAT1, EP400P1, SEC22B, ZNF512B, ADRA2A, CYSRT1,
SLFN11, KLB, SPACA5, TBL2, CDCA7, NSUN3, CPLX2, HPS1, HARBI1, TUBA4B, CORO1B, CCNL1, CHAF1A, ENPP3, STX18, CTTN, ARHGEF28, HOMER3, SERP1, CMTR2, SRBD1, SPATA2, ATP5MC2, SLC8A3, TRAPPC2B,
C19orf47, PABIR1, FOXP1, ORM1, VWA7, DEK, LEPR, PDZD9, TMEM127, RANBP2, COX6A1, FLT3LG, PFN1, SPAG5, BBLN, LGALS3BP, RPL7A, NKIRAS2, NPPB, ABCA3, CHPT1, NEIL2, HOXD1, GOT2, CDK5RAP3,
MINDY2, CIP2A, CA12, ATP5MC3, CACUL1, KLF7, GPR137, SLC25A10, METAP2, JAK2, PKN1, CCNI, DTNA, WDR77, IL17F, DGCR8, PDLIM3, PIAS1, TRAPPC6B, LNX2, OR2A5, POGLUT3, IL34, PIM3, FLYWCH2,
EFR3A, FAT4, SLCO3A1, PADI4, ADGRF3, CAPN11, UTRN, TMEM39B, CHST12, VPS29, QTRT2, C2orf80, HGD, CDC123, CIZ1, YWHAZ, DNAJC15, LIPA, PIERCE1, HEXIM2, BMS1, THUMPD3, ZFYVE16, CLDN23, ATP6V1D,
PNLIPRP1, ADAM15, PLPP1, HTR7, UBE2J2, STKLD1, TAX1BP1, DNAJB14, SPATA2L, GP6, MARCHF4, RASSF5, SENP1, PELP1, RIN2, MIB2, MISO1, GPR146, SEC16B, SCX, CD3D, SSMEM1, PPP1R37, SLC25A25, TCTA,
EML4, POLQ, SETD5, ERBB3, ERAP1, PKN2, SNX21, UBE4B, SART3, TMEM181, NFU1, CFAP298-TCP10L, TRAPPC14, WIPF2, TUFT1, ENO3, IL22RA1, FAM153A, H2BC4, THSD8, TPP1, POLK, NKPD1, EIF2B5, CEP95,
THSD4, CELSR1, LUZP1, ZC3H3, RBM22, ARMCX6, NEFM, AKTIP, PDGFA, CSF1R, ADCY5, SGMS2, MARCHF6, LRRK2, SERPINF2, ZNF92, BSND, ARID5A, HECW1, DNAJC3, NUDT2, EAF2, SRPRB, SLFN5, KRTAP4-8,
ASCC1, FN3K, CDC7, SPATA20, ENPP2, TIGD3, HOOK2, PBXIP1, TMEM101, FKBP14, RABL6, YIPF6, XPNPEP2, TRAPPC5, AIDA, CSTPP1, PITPNM2, INSYN1, P2RY2, OSGIN1, RUBCNL, ZNF446, LONP2, CLPX, NFATC2IP,
CNOT6, CCDC3, PAPLN, PLA2G4C, DKFZp434P228, PTTG2, APTX, FRMD3, SS18L2, SCARF1, EXOSC6, SRSF5, CRY2, CCDC85B, STX1A, LNPK, ZNF254, GBP2, CREM, GRIPAP1, ACSL6, YJU2B, CDH18, EHMT2, PAN2,
PEF1, SOX12, TSPAN14, TXNDC17, C4orf33, TMEM80, BCL6B, NME4, FAAP24, KHK, CCZ1B, ARID2, TMEM268, SQOR, EMG1, CUL1, C5AR1, KLHL3, TRBV14, ZFHX2, SHLD1, SMOX, SPSB1, DDX24, MTRFR,
NPAS4, SFRP1, ITGA3, BFSP1, IL6, ZNF692, DYRK1B, DRICH1, RTF1, NOG, OSBPL7, SELENOH, AQP7, FBXO27, PIH1D2, SLC26A6, GRHL2, CHMP4A, KRABD2, VEGFC, ESR2, EPS8L1, ACOT13, RCSD1, TMEM259,
MOB4, ABHD16A, HEATR5B, IL21R, TNFRSF10C, ABTB2, OBSCN-AS1, PDCD5, SHF, ARL14, UPF2, MSI2, DEFB124, WNK1, PARP9, ENTREP3, RBP4, EPC2, SAE1, VGLL3, TSLIG1, ACCS, GPR17, COL13A1, PSMB7,
SIKE1, CYP51A1, WDFY2, CAMLG, CDYL, H2BC3, INSL4, PBK, TIPE2, HS3ST6, PANX1, MBL2, KIAA1586, SNAP47, NUP88, ERV3-1, ABHD14B, SLC17A9, DEPDC5, DRC1, TMA16, ANKRD50, NR4A3, RUNX3, SLC12A8,
BIRC2, SELENOP, C3orf85, RAB4B, GRIFIN, XXYLT1, ZNF763, ABCB8, MMRN2, OLFML3, CSNK1G3, TSNAX-DISC1, S100A3, NT5M, ATP6V1A, XRCC2, HNF4G, GATA4, ZNF516, TTBK2, ATF7IP, INTS3, CCDC106, RPUSD2, CDK5R1,
BCS1L, SAP30BP, POP7, KLHDC9, ASB16, P2RY8, CA13, SORBS1, SLC25A3, EIF6, ZNF394, HTR5A, KMT2D, CHCHD7, GALNT10, PNPLA4, SMC4, CLDN10, MAGEB2, TMEM165, ATAD2, THAP11, ARHGEF19, GNB1L, ARHGAP33,
EXD1, TBX2, CPSF4, LRRC74B, MICOS13, TIGD2, CCDC6, PRR34, LRP3, CALHM3, ERH, CAMK2B, KRT75, ZNF414, ZNF397, RNGTT, SYT17, NRDE2, GSPT2, IGF2BP3, PNP, DRC4, RAD9A, BBS10, DENND4B,
CLSTN1, NOL8, RALY, TEFM, MATCAP1, SLU7, RHBG, DOCK11, SMC1B, LCN15, UFD1, MDS2, DROSHA, FBXO44, ANKRD53, ADAM17, RPL32, ERMP1, C11orf86, TXLNG, ANAPC5, IFIT2, CUX1, RABEPK, IGSF21,
ATP6V1H, PYROXD2, PPP1R3F, TRIM15, VAMP1, CFAP44, EXT1, STX17, TMEM45A, KRAS, ZNF510, TTC16, PMVK, ABAT, PHYHIP, SMARCA2, PDIA5, PIP5K1C, LIPT2, BRD3OS, ELOVL7, ANKRD49, CCDC42, C1orf52, ARC,
SLC22A4, NNT, BANF1, CETN2, LYSET, GCN1, PSKH2, BRCA1, PDPR, NSFL1C, HNRNPUL1, MSX1, AP3S1, ITPRIPL2, TRGV11, SREBF1, KLLN, ANAPC13, MSL3, RNF39, HESX1, INTS8, BNIP3L, VKORC1, PPP1R12B,
SHLD3, ZER1, CEMP1, GPD1, MRPS10, RNF11, LYSMD1, H2AC6, SEZ6L2, SLC44A1, PCSK1, ZNF48, VNN3P, PEX1, MARCHF5, ASIC3, YIPF2, GLI1, TCEANC2, DCDC2, SPAG16, SETD7, TDG, ADAMTSL4, GGA1,
SLC25A36, TSPAN9, TRA2A, CHEK2, C19orf33, PRDX4, UVRAG, KRABD3, PLGRKT, EIF5A, POLN, C17orf75, CREBZF, MCIDAS, SLC66A1, ATP8B3, XPO5, IRS1, C1QTNF12, SYCP2L, SMIM36, GPR83, NICN1, BMPR1B, GPC6,
ANKRD36C, MXD3, COMMD7, CDH24, UBA52, ESCO1, TAB3, VPS35, LAMTOR1, TCEA1, YTHDF2, SLC43A2, MT1B, CREB3L4, ANK2, OGA, CXCL11, COLGALT1, PPAT, MMADHC, SRC, HSD17B3, TSFM, SLC7A8, TMEM272,
ELOVL6, GEMIN7, YAP1, ATP5F1D, PSMC3, MICALL1, ZFAND2A, ZNF747, MC1R, DZIP1L, CIAO2A, BORCS7, PHF6, C5orf24, MATCAP2, CFAP97D1, PAPOLG, EEF1A2, EIF4A3, CEP97, S100A6, DNAH11, C8orf76, NXPE3, ACTR1B,
KCNQ2, MAN1A2, EED, N4BP3, RAB25, GRPEL2, DRG2, SMARCC1, LINC03042, C9orf40, HSPA6, C19orf73, CDCA8, KRT7, NAT9, KDM6B, ZNF26, RNF215, MMACHC, CYFIP2, LRRD1, COMMD3, CHRNA1, PPP3CB, TRAM1
